familial hypercholanemia 1
Rattus norvegicus, Alliance of Genome Resources disease annotations

A steroid inherited metabolic disorder characterized by elevated concentrations of bile acids (usually conjugated), itching, and fat malabsorption, leading to poor overall growth and deficiencies of fat-soluble vitamins that has material basis in homozygous mutation in the TJP2 gene on chromosome 9q21.

Identifier: DOID:0061181
Synonyms: FHCA1
Parent terms: is a autosomal recessive disease; is a Familial Hypercholanemia
Evidence codes: IEA electronic annotation

Associated genes (1):
- Tjp2 (tight junction protein 2): implicated via orthology, IEA based on TJP2 (Hsa)
